negative regulation of apoptotic cell clearance (GO:2000426)
Mus musculus, miEAA, GO Annotations indirect mature

microRNAs (10):
- mmu-miR-142a-3p
- mmu-miR-212-3p
- mmu-miR-216a-5p
- mmu-miR-216b-5p
- mmu-miR-290a-5p
- mmu-miR-292a-5p
- mmu-miR-3067-5p
- mmu-miR-3470b
- mmu-miR-582-3p
- mmu-miR-692
